Organism: Homo sapiens
Source: GenCC gene-disease validity submissions

Genes (1):
- DYRK1B (dual specificity tyrosine phosphorylation regulated kinase 1B): moderate (autosomal dominant, Ambry Genetics); strong (autosomal dominant, Genomics England PanelApp); strong (autosomal dominant, Labcorp Genetics (formerly Invitae)) PMID:24827035; moderate (autosomal dominant, PanelApp Australia) PMID:24827035 PMID:28743892

Disease: abdominal obesity-metabolic syndrome 3
Identifier: MONDO:0014352
